Single cell expression cluster 51: Secretory epithelial cells - Mixed function
Homo sapiens, Human Protein Atlas

Genes (223):
ABHD11 ABTB2 ACAD9 ACSL5 ADAM9 ADGRA3 AFDN AIMP1 AKAP13 AKAP8 ANKLE2 ANKRD12 ANKRD55 ARHGAP5 ATOSA ATP11A ATP2C2 ATP6V1H ATP9A AVPR1B B4GALT4 BBC3 BCAR3 BCL2L1 BCL9
BEND7 BNIP3L BTBD3 C1orf74 C2CD4A CABLES1 CAPN10 CCAR2 CCDC195 CCDC85C CD2AP CD47 CDKAL1 CDKL4 CDYL CDYL2 CLCF1 CNST COBL CTBP2 CTNNA1 DCDC2 DDAH1 DDX52 DHRS3
DPP4 DYNLT3 ENSG00000267740 ENSG00000288695 ETV6 EXPH5 EXT2 FAM133B FBXL2 FBXW11 FGD6 FGF13 FHIP1A GADD45A GALP GLIS3 GLT6D1 GPR39 GRAMD1C GRAMD2B HAP1 HECTD1 HIVEP2 IDO1 IDO2
IGF2BP2 IL17C IL36R IL6ST IRX3 ITGB8 IWS1 KCMF1 KCNK1 KIF13B KRTAP4-8 KSR1 LAMC2 LGR4 LIPG LNX1 LOC102723971 LRATD2 LRBA LRRFIP2 LTO1 MACC1 MAP4K3 MAP4K5 MAPK8
MAPK8IP3 MDFIC2 MET MID1 MPRIP MREG MRPS2 MTMR1 MTMR12 MUC16 MYO1E MYO5B MYO6 MYOCOS MYOF NKPD1 NR1D2 NUPR1 OLIG3 OTUD7B PAEP PALS1 PARD3 PARD6B PAWR
PAX8 PFKP PHACTR4 PHAF1 PISD PLAAT3 PLEKHA8 PLEKHB2 POC1B POLR2M PPFIBP2 PPM1H PRKCI PROSER2 PSD4 PTPN14 PTPN3 RAB3IP RAB40B RALA RASD1 RASGRP3 RBM27-POU4F3 RETREG1 RHEX
RHPN2 RIMKLB RIPK2 RMC1 RNF19A RPS6KA5 RPS6KB1 RRAS2 RREB1 RTCB SEMA3B SERINC5 SESTD1 SGPP2 SH2D4B SHROOM3 SLC15A1 SLC1A1 SLC28A3 SLC35D4 SLC7A2 SMAD3 SMARCC1 SMIM19 SMURF2
SNAPC1 SNX9 SPAG1 SPEN SPIN1 SPRING1 SPTLC3 SUMF2 SYNJ2 TARS2 TAS1R1 TBL1XR1 TCIM TEAD1 TLE1 TMEM120B TNFRSF12A TNFSF15 TP53BP2 TPCN1 TRIM33 TRIO TRRAP TUBD1 UBE2D2
UBE2H URB1 USP43 USP53 USP6NL UXS1 VCL WDR25 WDR4 WWC1 YAP1 ZBTB44 ZC3HAV1 ZNF212 ZNF292 ZNF622 ZNF644 ZNF775 ZNF782 ZNF816-ZNF321P ZNF888 ZPLD1 ZSCAN2
